microRNA set: OTUD1
Species: Homo sapiens
Database: miEAA, NPInter precursor

microRNAs (2):
- hsa-mir-320a
- hsa-mir-421
